Organism: Bos taurus
Source: Gene Ontology annotations
Aspect: biological process
Evidence codes: IBA biological aspect of ancestor; IEA electronic annotation; ISS sequence or structural similarity

Genes annotated directly (2):
- NDC80 (NDC80 kinetochore complex component): involved in, IEA; IBA
- MIS12 (MIS12 kinetochore complex component): involved in, ISS; IEA

Genes annotated directly: involved in, IEA (4):
CDT1, CENPE, CHAMP1, KIF2C

Genes annotated directly: involved in, ISS (5):
- SEH1L (SEH1 like nucleoporin)
- MAPRE1 (microtubule associated protein RP/EB family member 1)
- SKA2 (spindle and kinetochore associated complex subunit 2)
- SKA1 (spindle and kinetochore associated complex subunit 1)
- SKA3 (spindle and kinetochore associated complex subunit 3)

Further genes annotated to more specific terms (1):
AURKB

GO term: attachment of mitotic spindle microtubules to kinetochore
The cellular process in which spindle microtubules become physically associated with the proteins making up the kinetochore complex in mitosis.
Identifier: GO:0051315
Synonyms: attachment of spindle microtubules to kinetochore involved in mitosis; attachment of spindle microtubules to kinetochore involved in mitotic sister chromatid segregation; attachment of spindle microtubules to mitotic chromosome
Parent terms: is a attachment of spindle microtubules to kinetochore; is a mitotic cell cycle process; part of mitotic metaphase chromosome alignment
Child terms with annotated genes: lateral attachment of mitotic spindle microtubules to kinetochore (1); mitotic sister chromatid biorientation (1)
